Organism: Escherichia coli K-12
Source: Gene Ontology annotations
Aspect: molecular function
Evidence codes: IEA electronic annotation

Genes annotated directly (1):
- rna (RNase I): enables, IEA

GO term: Enterobacter ribonuclease activity
Catalysis of the endonucleolytic cleavage to 3'-phosphomononucleotides and 3'-phosphooligonucleotides with 2',3'-cyclic phosphate intermediates.
Identifier: GO:0008847
Synonyms: Enterobacter RNase activity
Parent terms: is a RNA endonuclease activity; is a phosphorus-oxygen lyase activity
